Set: IL17 signaling
Species: Homo sapiens
Database: Harmonizome dataset WikiPathways Pathways 2024
Link: https://www.wikipathways.org/pathways/WP2112.html
Set type: pathway
Association: protein-pathway associations from curated pathways
Measurement: association by literature curation

Genes (32):
AKT1, CEBPB, CEBPD, GSK3B, IKBKB, IKBKG, IL17A, IL17B, IL17C, IL17D, IL17F, IL17RA, IL17RB, IL17RC, IL17RD, IL17RE, IL25, JAK1, JAK2, MAP3K14, MAP3K7, MAPK1, MAPK3, NFKB1, NFKBIB,
PIK3CA, RELA, SP1, STAT3, TRAF3, TRAF3IP2, TRAF6
